Myoblasts
Homo sapiens, Enrichr library PanglaoDB Augmented 2021

Set type: marker genes of a cell type
Resource: https://panglaodb.se/

Genes (126):
- LUM (lumican)
- CAP2 (cyclase associated actin cytoskeleton regulatory protein 2)
- PAX3 (paired box 3)
- ANGPTL2 (angiopoietin like 2)
- MXRA5 (matrix remodeling associated 5)
- ENO3 (enolase 3)
- ANGPT2 (angiopoietin 2)
- FBN1 (fibrillin 1)
- CDH15 (cadherin 15)
- TNFRSF12A (TNF receptor superfamily member 12A)
- GNG12 (G protein subunit gamma 12)
- MYOD1 (myogenic differentiation 1)
- COL1A2 (collagen type I alpha 2 chain)
- PHLDB1 (pleckstrin homology like domain family B member 1)
- OLFML3 (olfactomedin like 3)
- EDNRA (endothelin receptor type A)
- TSPAN9 (tetraspanin 9)
- EGFR (epidermal growth factor receptor)
- ADAM12 (ADAM metallopeptidase domain 12)
- TIMP3 (TIMP metallopeptidase inhibitor 3)
- ACHE (acetylcholinesterase (Yt blood group))
- CAPN1 (calpain 1)
- ISLR (immunoglobulin superfamily containing leucine rich repeat)
- HSPB7 (heat shock protein family B (small) member 7)
- PRRX1 (paired related homeobox 1)
- SRPX2 (sushi repeat containing protein X-linked 2)
- MEDAG (mesenteric estrogen dependent adipogenesis)
- CSPG4 (chondroitin sulfate proteoglycan 4)
- COL12A1 (collagen type XII alpha 1 chain)
- HSPB2-C11orf52 (HSPB2-C11orf52 readthrough (NMD candidate))
- SRPX (sushi repeat containing protein X-linked)
- PAX7 (paired box 7)
- PALLD (palladin, cytoskeletal associated protein)
- LMCD1 (LIM and cysteine rich domains 1)
- COL6A1 (collagen type VI alpha 1 chain)
- SYDE1 (synapse defective Rho GTPase activating protein 1)
- HTRA1 (HtrA serine peptidase 1)
- HSPB8 (heat shock protein family B (small) member 8)
- CHST3 (carbohydrate sulfotransferase 3)
- FKBP10 (FKBP prolyl isomerase 10)
- UACA (uveal autoantigen with coiled-coil domains and ankyrin repeats)
- PKDCC (protein kinase domain containing, cytoplasmic)
- ZBTB16 (zinc finger and BTB domain containing 16)
- TMEM47 (transmembrane protein 47)
- FAM114A1 (family with sequence similarity 114 member A1)
- COL4A2 (collagen type IV alpha 2 chain)
- COL5A2 (collagen type V alpha 2 chain)
- C1QTNF1 (C1q and TNF related 1)
- FBXL7 (F-box and leucine rich repeat protein 7)
- LIF (LIF interleukin 6 family cytokine)
- WWTR1 (WW domain containing transcription regulator 1)
- CAV1 (caveolin 1)
- ADAMTS12 (ADAM metallopeptidase with thrombospondin type 1 motif 12)
- PDZRN3 (PDZ domain containing ring finger 3)
- TEAD1 (TEA domain transcription factor 1)
- COL4A1 (collagen type IV alpha 1 chain)
- COL16A1 (collagen type XVI alpha 1 chain)
- TNS2 (tensin 2)
- FKBP9 (FKBP prolyl isomerase 9)
- SYNC (syncoilin, intermediate filament protein)
- IGF2 (insulin like growth factor 2)
- FLNC (filamin C)
- MYOZ2 (myozenin 2)
- TEAD3 (TEA domain transcription factor 3)
- TPM1 (tropomyosin 1)
- PPP1R3C (protein phosphatase 1 regulatory subunit 3C)
- CXCL1 (C-X-C motif chemokine ligand 1)
- FSTL1 (follistatin like 1)
- ACTC1 (actin alpha cardiac muscle 1)
- POSTN (periostin)
- MYL1 (myosin light chain 1)
- MYOG (myogenin)
- STK40 (serine/threonine kinase 40)
- COL1A1 (collagen type I alpha 1 chain)
- FN1 (fibronectin 1)
- BRAF (B-Raf proto-oncogene, serine/threonine kinase)
- BCAR1 (BCAR1 scaffold protein, Cas family member)
- LAMB1 (laminin subunit beta 1)
- SNAI2 (snail family transcriptional repressor 2)
- RHBDF1 (rhomboid 5 homolog 1)
- EHD2 (EH domain containing 2)
- RND3 (Rho family GTPase 3)
- KLHL40 (kelch like family member 40)
- COL3A1 (collagen type III alpha 1 chain)
- AFAP1L1 (actin filament associated protein 1 like 1)
- MUSK (muscle associated receptor tyrosine kinase)
- TTN (titin)
- MYF5 (myogenic factor 5)
- HSPG2 (heparan sulfate proteoglycan 2)
- C1QTNF5 (C1q and TNF related 5)
- TPM2 (tropomyosin 2)
- HSPB2 (heat shock protein family B (small) member 2)
- CALD1 (caldesmon 1)
- MMP2 (matrix metallopeptidase 2)
- DES (desmin)
- CCL2 (C-C motif chemokine ligand 2)
- HSPB6 (heat shock protein family B (small) member 6)
- MRGPRF (MAS related GPR family member F)
- GPC1 (glypican 1)
- JPH2 (junctophilin 2)
- PRKG1 (protein kinase cGMP-dependent 1)
- PTPN21 (protein tyrosine phosphatase non-receptor type 21)
- COL5A1 (collagen type V alpha 1 chain)
- IGFBP5 (insulin like growth factor binding protein 5)
- FGFR4 (fibroblast growth factor receptor 4)
- YAP1 (Yes1 associated transcriptional regulator)
- SIX1 (SIX homeobox 1)
- LMOD1 (leiomodin 1)
- RBM24 (RNA binding motif protein 24)
- NNMT (nicotinamide N-methyltransferase)
- TBX3 (T-box transcription factor 3)
- ASB5 (ankyrin repeat and SOCS box containing 5)
- MYD88 (MYD88 innate immune signal transduction adaptor)
- ARL4D (ARF like GTPase 4D)
- ANTXR1 (ANTXR cell adhesion molecule 1)
- NES (nestin)
- FERMT2 (FERM domain containing kindlin 2)
- BGN (biglycan)
- LAMB2 (laminin subunit beta 2)
- PARVA (parvin alpha)
- CRYAB (crystallin alpha B)
- MYL3 (myosin light chain 3)
- AMOTL2 (angiomotin like 2)
- NGF (nerve growth factor)
- MYF6 (myogenic factor 6)
- CACNA2D1 (calcium voltage-gated channel auxiliary subunit alpha2delta 1)
